Relations of Homo sapiens ARMC12 in curated interaction databases, through Pathway Commons

ARMC12 interacts with ADAT3 (BioGRID) [PMID 33961781]; APOC3 (BioGRID) [PMID 30026490]; ASS1 (BioGRID) [PMID 30026490]; ATP5F1B (BioGRID) [PMID 30026490]; ATP5PO (BioGRID) [PMID 30026490]; BASP1 (BioGRID) [PMID 30026490]; CALML5 (BioGRID) [PMID 30026490]; CCNYL1 (BioGRID) [PMID 33961781]; CORO1C (BioGRID) [PMID 30026490]; CORO6 (BioGRID) [PMID 30026490]; DBN1 (BioGRID) [PMID 30026490]; DDX39A (BioGRID) [PMID 30026490]; DSG1 (BioGRID) [PMID 30026490]; EEF1A2 (BioGRID) [PMID 30026490]; EFHD1 (BioGRID) [PMID 33961781]; EHHADH (IntAct/BioGRID) [PMID 32296183]; EZH2 (BioGRID) [PMID 30026490]; FA2H (IntAct/BioGRID) [PMID 32296183]; FABP5 (BioGRID) [PMID 30026490]; FBLN1 (BioGRID) [PMID 30026490]; FLG2 (BioGRID) [PMID 30026490]; FSCN1 (BioGRID) [PMID 30026490]; GAD2 (IntAct/BioGRID) [PMID 32296183]; H1-5 (BioGRID) [PMID 30026490]; H2AC20 (BioGRID) [PMID 30026490].
ARMC12 interacts with H2AZ2 (BioGRID) [PMID 30026490]; H2BC14 (BioGRID) [PMID 30026490]; H4C1 (BioGRID) [PMID 30026490]; H4C11 (BioGRID) [PMID 30026490]; H4C12 (BioGRID) [PMID 30026490]; H4C13 (BioGRID) [PMID 30026490]; H4C14 (BioGRID) [PMID 30026490]; H4C15 (BioGRID) [PMID 30026490]; H4C16 (BioGRID) [PMID 30026490]; H4C2 (BioGRID) [PMID 30026490]; H4C3 (BioGRID) [PMID 30026490]; H4C4 (BioGRID) [PMID 30026490]; H4C5 (BioGRID) [PMID 30026490]; H4C6 (BioGRID) [PMID 30026490]; H4C8 (BioGRID) [PMID 30026490]; H4C9 (BioGRID) [PMID 30026490]; HBA1 (BioGRID) [PMID 30026490]; HBA2 (BioGRID) [PMID 30026490]; HECTD1 (BioGRID) [PMID 33961781]; HNRNPA3 (BioGRID) [PMID 30026490]; HNRNPU (BioGRID) [PMID 30026490]; HSPA5 (BioGRID) [PMID 30026490]; JUP (BioGRID) [PMID 30026490]; KRT9 (BioGRID) [PMID 30026490]; MPP2 (BioGRID) [PMID 33961781].
ARMC12 interacts with MYH10 (BioGRID) [PMID 30026490]; MYH9 (BioGRID) [PMID 30026490]; PLEC (BioGRID) [PMID 30026490]; PTPRG (BioGRID) [PMID 33961781]; RBBP4 (BioGRID) [PMID 30026490]; SENP2 (IntAct/BioGRID) [PMID 32296183]; SEPTIN7 (BioGRID) [PMID 30026490]; SERPINB12 (BioGRID) [PMID 30026490]; SFPQ (BioGRID) [PMID 30026490]; SNX1 (IntAct/BioGRID) [PMID 32296183]; SPG21 (IntAct/BioGRID) [PMID 32296183]; SUZ12 (BioGRID) [PMID 30026490]; TMOD3 (BioGRID) [PMID 30026490]; TRIM21 (BioGRID) [PMID 30026490]; TTPA (IntAct/BioGRID) [PMID 32296183]; TUBA1C (BioGRID) [PMID 30026490]; TUBA8 (BioGRID) [PMID 32296183]; TUBB4B (BioGRID) [PMID 30026490]; TUFM (BioGRID) [PMID 30026490]; VIM (BioGRID) [PMID 30026490].